Ciliated cell, Lung
Homo sapiens, CellMarker 2.0

Cell Ontology: CL:0000064
Papers: A single-cell atlas of the airway epithelium reveals the CFTR-rich pulmonary ionocyte. Nature 2018 (PMID 30069046) | scRNA-seq assessment of the human lung, spleen, and esophagus tissue stability after cold preservation. Genome biology 2020 (PMID 31892341) | SARS-CoV-2 receptor ACE2 and TMPRSS9 are primarily expressed in bronchial transient secretory cell. The EMBO journal 2020 (PMID 32246845) | COVID-19 immune features revealed by a large-scale single-cell transcriptome atlas. Cell 2021 (PMID 33657410) | Disparate Interferon Signaling and Shared Aberrant Basaloid Cells in Single-Cell Profiling of Idiopathic Pulmonary Fibrosis and Systemic Sclerosis-Associated Interstitial Lung Disease. Frontiers in immunology 2021 (PMID 33859634) | Lentiviral vectors transduce lung stem cells without disrupting plasticity. Molecular therapy. Nucleic acids 2021 (PMID 34458011)
Tissue: Lung
Condition: normal

Marker genes (316):
- FAM216B: single-cell sequencing (PMID 30069046)
- FAM81B: single-cell sequencing (PMID 30069046)
- GPR162: single-cell sequencing (PMID 30069046)
- CIMAP3: experiment (PMID 31892341); single-cell sequencing (PMID 30069046)
- PITPNM1: single-cell sequencing (PMID 30069046)
- SRI: single-cell sequencing (PMID 30069046)
- ANG: single-cell sequencing (PMID 30069046)
- ODAD2: reported as ARMC4; single-cell sequencing (PMID 30069046)
- CST6: single-cell sequencing (PMID 30069046)
- DRC2: single-cell sequencing (PMID 30069046)
- MAPRE3: single-cell sequencing (PMID 30069046)
- APOO: single-cell sequencing (PMID 30069046)
- IFT22: single-cell sequencing (PMID 30069046)
- DNAL4: single-cell sequencing (PMID 30069046)
- DPCD: single-cell sequencing (PMID 30069046)
- PLAUR (plasminogen activator, urokinase receptor): experiment (PMID 32246845)
- RRAD: single-cell sequencing (PMID 30069046)
- LYPLA2P2 (LYPLA2 pseudogene 2): single-cell sequencing (PMID 30069046)
- ERICH5: single-cell sequencing (PMID 30069046)
- TRIM32: single-cell sequencing (PMID 30069046)
- FBXO15: single-cell sequencing (PMID 30069046)
- LOC644172: single-cell sequencing (PMID 30069046)
- CIMIP2B: single-cell sequencing (PMID 30069046)
- α-TUBULIN: experiment (PMID 34458011)
- ATP5IF1: reported as ATPIF1; single-cell sequencing (PMID 30069046)
- PSCA: single-cell sequencing (PMID 30069046)
- VCF2: single-cell sequencing (PMID 30069046)
- RSPH4A: single-cell sequencing (PMID 30069046)
- H1-2: reported as HIST1H1C; single-cell sequencing (PMID 30069046)
- GRAMD2A: reported as GRAMD2; single-cell sequencing (PMID 30069046)
- ANKRD37: single-cell sequencing (PMID 30069046)
- LRRC10B: single-cell sequencing (PMID 30069046)
- SAA4: single-cell sequencing (PMID 30069046)
- FAM174A: single-cell sequencing (PMID 30069046)
- CFAP36: reported as CCDC104; single-cell sequencing (PMID 30069046)
- GALC: single-cell sequencing (PMID 30069046)
- CRIP1: single-cell sequencing (PMID 30069046)
- CCDC33: single-cell sequencing (PMID 30069046)
- PRDX5: single-cell sequencing (PMID 30069046)
- HACD4: reported as PTPLAD2; single-cell sequencing (PMID 30069046)
- CBY1: single-cell sequencing (PMID 30069046)
- IK: single-cell sequencing (PMID 30069046)
- FXYD3 (FXYD domain containing ion transport regulator 3): single-cell sequencing (PMID 30069046)
- BRD3OS: reported as LINC00094; single-cell sequencing (PMID 30069046)
- AP3M2: single-cell sequencing (PMID 30069046)
- PLAAT3: reported as PLA2G16; single-cell sequencing (PMID 30069046)
- LOC388780: single-cell sequencing (PMID 30069046)
- CFAP77 (cilia and flagella associated protein 77): reported as C9orf171; single-cell sequencing (PMID 30069046)
- LYPLA2: single-cell sequencing (PMID 30069046)
- MYCBP: single-cell sequencing (PMID 30069046)
- SNTN: single-cell sequencing (PMID 30069046)
- RHPN2: single-cell sequencing (PMID 30069046)
- CFAP251 (cilia and flagella associated protein 251): reported as WDR66; single-cell sequencing (PMID 30069046)
- DNAAF5 (dynein axonemal assembly factor 5): reported as HEATR2; single-cell sequencing (PMID 30069046)
- CIBAR2 (CBY1 interacting BAR domain containing 2): reported as FAM92B; single-cell sequencing (PMID 30069046)
- CYB561A3: single-cell sequencing (PMID 30069046)
- GET1: reported as WRB; single-cell sequencing (PMID 30069046)
- TSTD1 (thiosulfate sulfurtransferase like domain containing 1): single-cell sequencing (PMID 30069046)
- CAST: single-cell sequencing (PMID 30069046)
- UGDH: single-cell sequencing (PMID 30069046)
- DYNLRB2 (dynein light chain roadblock-type 2): single-cell sequencing (PMID 30069046)
- CFAP61: reported as C20orf26; single-cell sequencing (PMID 30069046)
- CCDC74B: single-cell sequencing (PMID 30069046)
- LRWD1: single-cell sequencing (PMID 30069046)
- DYNLT4: reported as TCTEX1D4; single-cell sequencing (PMID 30069046)
- CALML4: single-cell sequencing (PMID 30069046)
- NQO1: single-cell sequencing (PMID 30069046)
- RUVBL2 (RuvB like AAA ATPase 2): single-cell sequencing (PMID 30069046)
- ROPN1L: single-cell sequencing (PMID 30069046)
- CYGB: single-cell sequencing (PMID 30069046)
- CCDC60: single-cell sequencing (PMID 30069046)
- SPAG6: single-cell sequencing (PMID 30069046)
- HOATZ: reported as C11orf88; single-cell sequencing (PMID 30069046)
- AGBL5: single-cell sequencing (PMID 30069046)
- EBNA1BP2: single-cell sequencing (PMID 30069046)
- KLHL13: single-cell sequencing (PMID 30069046)
- ANKRD65: single-cell sequencing (PMID 30069046)
- RBKS: single-cell sequencing (PMID 30069046)
- ULK4: single-cell sequencing (PMID 30069046)
- STYXL1: single-cell sequencing (PMID 30069046)
- TEKT1: single-cell sequencing (PMID 30069046)
- CFAP52: reported as WDR16; single-cell sequencing (PMID 30069046)
- IQCE: single-cell sequencing (PMID 30069046)
- STMND1: single-cell sequencing (PMID 30069046)
- CD59: single-cell sequencing (PMID 30069046)
- CCN2: reported as CTGF; single-cell sequencing (PMID 30069046)
- TUBB4B: experiment (PMID 32246845); single-cell sequencing (PMID 30069046)
- C5orf15: single-cell sequencing (PMID 30069046)
- SDHC: single-cell sequencing (PMID 30069046)
- TUBA4B: single-cell sequencing (PMID 30069046)
- CTF1: single-cell sequencing (PMID 30069046)
- FUZ: single-cell sequencing (PMID 30069046)
- TCTN1: single-cell sequencing (PMID 30069046)
- CFAP126: reported as C1orf192; single-cell sequencing (PMID 30069046)
- PRKAR1A: single-cell sequencing (PMID 30069046)
- MORN2: single-cell sequencing (PMID 30069046)
- DYNLT2B: reported as TCTEX1D2; single-cell sequencing (PMID 30069046)
- ALDH9A1: single-cell sequencing (PMID 30069046)
- PLAC8: single-cell sequencing (PMID 30069046)
- CCDC81: single-cell sequencing (PMID 30069046)
- PIERCE1: single-cell sequencing (PMID 30069046)
- FAM229B (family with sequence similarity 229 member B): single-cell sequencing (PMID 30069046)
- DNAAF19: single-cell sequencing (PMID 30069046)
- B9D2 (B9 domain containing 2): single-cell sequencing (PMID 30069046)
- SAA3P: single-cell sequencing (PMID 30069046)
- CKB: single-cell sequencing (PMID 30069046)
- PPIL6: single-cell sequencing (PMID 30069046)
- MAPK8IP1 (mitogen-activated protein kinase 8 interacting protein 1): single-cell sequencing (PMID 30069046)
- PAIP2: single-cell sequencing (PMID 30069046)
- TUBA1A: experiment (PMID 32246845); single-cell sequencing (PMID 30069046)
- HSP90AA1: single-cell sequencing (PMID 30069046)
- MORN5: single-cell sequencing (PMID 30069046)
- METTL27: reported as WBSCR27; single-cell sequencing (PMID 30069046)
- CAPSL: single-cell sequencing (PMID 30069046)
- RRAGA: single-cell sequencing (PMID 30069046)
- LIAT1 (ligand of ATE1): single-cell sequencing (PMID 30069046)
- ARL3: single-cell sequencing (PMID 30069046)
- IFT57: single-cell sequencing (PMID 30069046)
- ZNHIT2 (zinc finger HIT-type containing 2): single-cell sequencing (PMID 30069046)
- NPHP3-ACAD11 (NPHP3-ACAD11 readthrough (NMD candidate)): single-cell sequencing (PMID 30069046)
- ISCA2: single-cell sequencing (PMID 30069046)
- FOCAD: single-cell sequencing (PMID 30069046)
- PLAAT2: reported as HRASLS2; single-cell sequencing (PMID 30069046)
- DALRD3: single-cell sequencing (PMID 30069046)
- LRRC73: single-cell sequencing (PMID 30069046)
- ISG20 (interferon stimulated exonuclease gene 20): experiment (PMID 32246845)
- HMGN3: single-cell sequencing (PMID 30069046)
- STX2: single-cell sequencing (PMID 30069046)
- DYNLL1: single-cell sequencing (PMID 30069046)
- MIA: single-cell sequencing (PMID 30069046)
- HBB: single-cell sequencing (PMID 30069046)
- UCP2: single-cell sequencing (PMID 30069046)
- TMEM190: single-cell sequencing (PMID 30069046)
- SAXO2 (stabilizer of axonemal microtubules 2): reported as FAM154B; single-cell sequencing (PMID 30069046)
- PLEKHB1: single-cell sequencing (PMID 30069046)
- VIM: single-cell sequencing (PMID 30069046)
- ALDH3A1 (aldehyde dehydrogenase 3 family member A1): single-cell sequencing (PMID 30069046)
- ENKUR: single-cell sequencing (PMID 30069046)
- RSPH14: reported as RTDR1; single-cell sequencing (PMID 30069046)
- PNMA1: single-cell sequencing (PMID 30069046)
- CALM1: single-cell sequencing (PMID 30069046)
- LOC728392: single-cell sequencing (PMID 30069046)
- TPPP: single-cell sequencing (PMID 30069046)
- IFT52: single-cell sequencing (PMID 30069046)
- CRAMP1: reported as HN1L; single-cell sequencing (PMID 30069046)
- H2AJ: reported as H2AFJ; single-cell sequencing (PMID 30069046)
- NAT14: single-cell sequencing (PMID 30069046)
- CETN2: single-cell sequencing (PMID 30069046)
- DNAAF3: single-cell sequencing (PMID 30069046)
- SPA17: single-cell sequencing (PMID 30069046)
- IGFBP7: single-cell sequencing (PMID 30069046)
- DNAAF11: reported as LRRC6; single-cell sequencing (PMID 30069046)
- SPAG16: single-cell sequencing (PMID 30069046)
- SSB: single-cell sequencing (PMID 30069046)
- LOC158960: single-cell sequencing (PMID 30069046)
- UNC119B: single-cell sequencing (PMID 30069046)
- VWA3B: single-cell sequencing (PMID 30069046)
- PPP1R7: single-cell sequencing (PMID 30069046)
- KLHDC9: single-cell sequencing (PMID 30069046)
- WDR54: single-cell sequencing (PMID 30069046)
- PSMB10 (proteasome 20S subunit beta 10): single-cell sequencing (PMID 30069046)
- POLR2I: single-cell sequencing (PMID 30069046)
- KCNRG: single-cell sequencing (PMID 30069046)
- CTSS: single-cell sequencing (PMID 30069046)
- CFAP53: reported as CCDC11; single-cell sequencing (PMID 30069046)
- AZIN1 (antizyme inhibitor 1): single-cell sequencing (PMID 30069046)
- ATF3 (activating transcription factor 3): single-cell sequencing (PMID 30069046)
- SPMIP6: single-cell sequencing (PMID 30069046)
- CTBS: single-cell sequencing (PMID 30069046)
- KIF9 (kinesin family member 9): single-cell sequencing (PMID 30069046)
- TMEM107: single-cell sequencing (PMID 30069046)
- BTBD3: single-cell sequencing (PMID 30069046)
- ARHGAP39: single-cell sequencing (PMID 30069046)
- SLAIN2: single-cell sequencing (PMID 30069046)
- MSRB1: single-cell sequencing (PMID 30069046)
- RUVBL1: single-cell sequencing (PMID 30069046)
- TOMM34 (translocase of outer mitochondrial membrane 34): single-cell sequencing (PMID 30069046)
- DRC1 (dynein regulatory complex subunit 1): single-cell sequencing (PMID 30069046)
- PRPS1: single-cell sequencing (PMID 30069046)
- ECRG4: reported as C2orf40; single-cell sequencing (PMID 30069046)
- CIMAP1B: single-cell sequencing (PMID 30069046)
- RITA1: single-cell sequencing (PMID 30069046)
- RIIAD1: single-cell sequencing (PMID 30069046)
- ZBED5-AS1: single-cell sequencing (PMID 30069046)
- HNRNPUL2-BSCL2: single-cell sequencing (PMID 30069046)
- AMZ2: single-cell sequencing (PMID 30069046)
- CFAP141: reported as C1orf189; single-cell sequencing (PMID 30069046)
- AHSA1: single-cell sequencing (PMID 30069046)
- ENDOG: single-cell sequencing (PMID 30069046)
- SCGB2A1: single-cell sequencing (PMID 30069046)
- EZR: single-cell sequencing (PMID 30069046)
- ARLN: single-cell sequencing (PMID 30069046)
- HS3ST6: single-cell sequencing (PMID 30069046)
- LXN: single-cell sequencing (PMID 30069046)
- MLF1: single-cell sequencing (PMID 30069046)
- DNPH1: single-cell sequencing (PMID 30069046)
- CCDC181: single-cell sequencing (PMID 30069046)
- RTP4: single-cell sequencing (PMID 30069046)
- AK1: single-cell sequencing (PMID 30069046)
- BSCL2: single-cell sequencing (PMID 30069046)
- ERICH2: single-cell sequencing (PMID 30069046)
- TMEM254: single-cell sequencing (PMID 30069046)
- SMYD2: single-cell sequencing (PMID 30069046)
- DYNLT1: single-cell sequencing (PMID 30069046)
- TPPP3: single-cell sequencing (PMID 30069046)
- CYSTM1: single-cell sequencing (PMID 30069046)
- TP53TG1: single-cell sequencing (PMID 30069046)
- VWA5A: single-cell sequencing (PMID 30069046)
- TM9SF1 (transmembrane 9 superfamily member 1): single-cell sequencing (PMID 30069046)
- EFHC2: single-cell sequencing (PMID 30069046)
- NSMCE1: single-cell sequencing (PMID 30069046)
- KIF19: single-cell sequencing (PMID 30069046)
- WFDC21P: single-cell sequencing (PMID 30069046)
- ALDH3B1: single-cell sequencing (PMID 30069046)
- PSENEN: single-cell sequencing (PMID 30069046)
- DAW1: single-cell sequencing (PMID 30069046)
- H2AC19: reported as HIST2H2AA4; single-cell sequencing (PMID 30069046)
- CABCOCO1: reported as C10orf107; single-cell sequencing (PMID 30069046)
- LRRC34: single-cell sequencing (PMID 30069046)
- CFAP73: reported as CCDC42B; single-cell sequencing (PMID 30069046)
- SOD1: single-cell sequencing (PMID 30069046)
- NME5: single-cell sequencing (PMID 30069046)
- DRC9: single-cell sequencing (PMID 30069046)
- C12orf75: single-cell sequencing (PMID 30069046)
- ZDHHC1: single-cell sequencing (PMID 30069046)
- EEF2K: single-cell sequencing (PMID 30069046)
- CFAP95: reported as C9orf135; single-cell sequencing (PMID 30069046)
- CFAP144: single-cell sequencing (PMID 30069046)
- PPP1R14C: single-cell sequencing (PMID 30069046)
- GON7: reported as C14orf142; single-cell sequencing (PMID 30069046)
- CIB1: single-cell sequencing (PMID 30069046)
- B9D1: single-cell sequencing (PMID 30069046)
- JOSD2 (Josephin domain containing 2): single-cell sequencing (PMID 30069046)
- HSPBP1: single-cell sequencing (PMID 30069046)
- VRK3 (VRK serine/threonine kinase 3): single-cell sequencing (PMID 30069046)
- DNAJB2: single-cell sequencing (PMID 30069046)
- ORMDL2: single-cell sequencing (PMID 30069046)
- FBXW9: single-cell sequencing (PMID 30069046)
- PACRG (parkin coregulated): single-cell sequencing (PMID 30069046)
- DMKN: single-cell sequencing (PMID 30069046)
- LRRC45 (leucine rich repeat containing 45): single-cell sequencing (PMID 30069046)
- MGMT: single-cell sequencing (PMID 30069046)
- BBOF1: reported as CCDC176; single-cell sequencing (PMID 30069046)
- RPA3: single-cell sequencing (PMID 30069046)
- IQCK: single-cell sequencing (PMID 30069046)
- ZNF688: single-cell sequencing (PMID 30069046)
- H2AC18: reported as HIST2H2AA3; single-cell sequencing (PMID 30069046)
- CIMIP1: single-cell sequencing (PMID 30069046)
- CSTPP1: single-cell sequencing (PMID 30069046)
- CFAP90: single-cell sequencing (PMID 30069046)
- GJA9-MYCBP: single-cell sequencing (PMID 30069046)
- ENPP5 (ectonucleotide pyrophosphatase/phosphodiesterase family member 5): single-cell sequencing (PMID 30069046)
- CWH43 (cell wall biogenesis 43 C-terminal homolog): single-cell sequencing (PMID 30069046)
- CYP4B1: single-cell sequencing (PMID 30069046)
- INO80B: single-cell sequencing (PMID 30069046)
- DYNC2LI1: single-cell sequencing (PMID 30069046)
- LAP3: single-cell sequencing (PMID 30069046)
- BASP1: single-cell sequencing (PMID 30069046)
- MTSS2: reported as MTSS1L; single-cell sequencing (PMID 30069046)
- IFI27: single-cell sequencing (PMID 30069046)
- B3GNT7: single-cell sequencing (PMID 30069046)
- TMEM231: single-cell sequencing (PMID 30069046)
- IFT46: single-cell sequencing (PMID 30069046)
- NME7: single-cell sequencing (PMID 30069046)
- RSPH1: review (PMID 33859634); single-cell sequencing (PMID 30069046)
- BBS9: single-cell sequencing (PMID 30069046)
- TSPAN1 (tetraspanin 1): single-cell sequencing (PMID 30069046)
- CARS1: reported as CARS; single-cell sequencing (PMID 30069046)
- IQCH: single-cell sequencing (PMID 30069046)
- NHLRC4: single-cell sequencing (PMID 30069046)
- PRDX1: single-cell sequencing (PMID 30069046)
- APOBEC4: single-cell sequencing (PMID 30069046)
- SMIM22: single-cell sequencing (PMID 30069046)
- ANKRD66: single-cell sequencing (PMID 30069046)
- C11orf52: single-cell sequencing (PMID 30069046)
- CFAP161: reported as C15orf26; single-cell sequencing (PMID 30069046)
- CCL15: single-cell sequencing (PMID 30069046)
- ODAD4: reported as TTC25; single-cell sequencing (PMID 30069046)
- DNAAF8: reported as C16orf71; single-cell sequencing (PMID 30069046)
- TSPAN19 (tetraspanin 19): single-cell sequencing (PMID 30069046)
- KCNE1: single-cell sequencing (PMID 30069046)
- IFT43 (intraflagellar transport 43): single-cell sequencing (PMID 30069046)
- EPCAM: experiment (PMID 31892341)
- HIPK1: single-cell sequencing (PMID 30069046)
- DNAAF6: reported as PIH1D3; single-cell sequencing (PMID 30069046)
- LRRC46: single-cell sequencing (PMID 30069046)
- SPACA9: reported as C9orf9; single-cell sequencing (PMID 30069046)
- HSPB2-C11orf52: single-cell sequencing (PMID 30069046)
- UFC1: single-cell sequencing (PMID 30069046)
- CTXN1 (cortexin 1): single-cell sequencing (PMID 30069046)
- SAA2-SAA4: single-cell sequencing (PMID 30069046)
- CFAP298: reported as C21orf59; single-cell sequencing (PMID 30069046)
- CAPS: single-cell sequencing (PMID 30069046)
- WDR86-AS1: single-cell sequencing (PMID 30069046)
- DNAI4: reported as WDR78; single-cell sequencing (PMID 30069046)
- STOML3: single-cell sequencing (PMID 30069046)
- TM4SF19-DYNLT2B: reported as TM4SF19-TCTEX1D2; single-cell sequencing (PMID 30069046)
- SPC25: single-cell sequencing (PMID 30069046)
- GPX4: single-cell sequencing (PMID 30069046)
- PIH1D2: single-cell sequencing (PMID 30069046)
- SAA2: single-cell sequencing (PMID 30069046)
- ZMYND12: single-cell sequencing (PMID 30069046)
- C11orf97 (chromosome 11 open reading frame 97): single-cell sequencing (PMID 30069046)
- H2BC5: reported as HIST1H2BD; single-cell sequencing (PMID 30069046)
- ERF: single-cell sequencing (PMID 30069046)
- EFCAB10: single-cell sequencing (PMID 30069046)
- AGR3: single-cell sequencing (PMID 30069046)
- CCDC170: single-cell sequencing (PMID 30069046)
- ACAD11: single-cell sequencing (PMID 30069046)
- DNAI7: reported as CASC1; single-cell sequencing (PMID 30069046)
- CFAP276: reported as C1orf194; single-cell sequencing (PMID 30069046)
- WDR38: single-cell sequencing (PMID 30069046)
- LRRC23: single-cell sequencing (PMID 30069046)
- FOXJ1: experiment (PMID 31892341, 33657410, 34458011); review (PMID 33859634)
- AKAP14: single-cell sequencing (PMID 30069046)
- C2orf81: single-cell sequencing (PMID 30069046)
